PATU8988S
Homo sapiens, Harmonizome dataset DepMap CRISPR Gene Dependency

Pancreatic Adenocarcinoma cell line (Cancer Dependency Map)

Link: https://depmap.org/portal/cell_line/ACH-000022
Set type: cell line
Association: gene-cell line associations by sensitivity of cell line to gene knockdown
Measurement: relative cell proliferation

Genes (361):
ZNRF3, EVPLL, WNT3, USP27X, DRC3, WLS, ZNF287, KIR3DL1, NT5M, PORCN, TRPV2, KSR1, LRP6, TOM1L2, NKX2-4, CDRT15, FZD5, ATP6V0E2, HOXB1, SNX11, HS3ST3A1, CLSTN2, SNPH, TPSD1, LYRM9,
TBKBP1, CDHR4, IQGAP3, SEBOX, TBX21, EFCAB13, CNTN4, BHLHE22, PDIA2, B9D1, SIPA1L3, FOXN1, AFM, LOXL2, TYROBP, C7orf33, ST3GAL2, TNFRSF13B, CFAP20DC, CCL18, SLC25A43, ZNF624, PEMT, MBD1, APLN,
ETFRF1, GATA6, PIK3IP1, LGALS9C, HOXB3, VWF, MINAR1, KATNA1, C8B, FBXW10, SLC13A2, TRIM15, GHITM, CCDC134, C8A, LRRC46, ANO2, RASD1, NBEAL1, CXCR1, TNFAIP1, TCF7L2, LGALS3, ELAVL4, GRK2,
IGFBP5, MYOCD, ZNF114, SMCR8, SH3BP1, SPANXN3, PRAMEF2, SP6, PNMA6A, RGMA, TMEM131, FOXP2, MYO9B, CYP4A22, DPYSL4, ARHGEF15, ZC2HC1C, GRIN1, MSLN, DYSF, FCAR, CGNL1, OLIG2, LIN7A, MACO1,
RNF146, ZNF589, P2RX4, PRAMEF4, ING5, MYO15A, NLRP7, PREPL, LLGL1, SQLE, IFNA1, USP17L10, RAI1, RIN3, IFI6, PMP22, CKAP4, ASNSD1, ZNF512, C19orf38, LRRD1, ID2, ZDHHC5, NRXN1, SGSM3,
GIT2, VPS4B, RBBP7, APC2, NOS2, CDC42SE2, NTF4, KBTBD2, OR51A7, OR8B12, LRRC61, CTNNB1, CLPX, DENND4A, JUP, IGDCC3, HORMAD1, TTC7A, FBXW7, NME4, TRPM8, RNF41, LSM1, PLEKHO2, WDR62,
LIPI, SPRR4, OXT, GID4, TECTB, CERS6, GABRB2, CD4, EXD3, LSS, SLC12A1, SEMG2, CBX7, WRN, STOML2, CCKBR, MIEF2, SKOR1, MAPK7, KNOP1, TLE3, C1QL2, GAL3ST1, CAPN12, TTC19,
LGALS9, ITIH2, XPO7, MMP26, LPCAT3, CD300C, OXR1, ABCA2, LMOD1, PRICKLE2, RAF1, MCF2L, DEFB131A, UBE2Z, ASNS, LGALS7B, ZNF324B, CADM3, ZNF606, NTHL1, SRRM4, FGFRL1, ZCWPW2, CRMP1, EEA1,
AOC3, IZUMO1, ZNF619, CCR5, AQP12B, DHRS7, FEV, TMEM89, UNC5C, KIFAP3, MAGEB6, CABP5, PSMD9, CYB5R4, STT3A, GLI2, PPME1, PACRG, LGALS9B, PLEKHA8, PAFAH2, ALDOC, ARHGAP44, CBX1, KCNN2,
NECTIN3, PTRH1, CCL28, DBN1, SIDT2, FASN, ACACA, PRPSAP2, OR6F1, TNNC2, TACR3, ZNF562, NUDT10, SERPINB1, CALCA, GOLGA7, ZNF417, AHSG, ZNF660, KLHL3, CGB7, IFNL1, TDRD9, PLCD1, BMP1,
TPCN1, PCDHA3, OR2A14, UNG, NPNT, SLC25A28, MESD, WDR20, C22orf39, FIBIN, MRPL51, GLOD5, PTGR1, FDFT1, RASSF6, PTRHD1, GIT1, CAMP, NUTM2G, KATNIP, INAVA, TRMT10A, SLC66A3, FFAR2, H3-5,
NHLRC1, ACY1, ACHE, CDKN2C, ZNRF4, SDC1, RHOT1, TEKT3, F12, TMC8, HOXA11, TM4SF1, ENPP3, SLC6A8, TTC9, MPZL2, TRIM17, JMJD4, LGALS12, PDZD4, LAGE3, ERCC6L, APH1A, MT1A, YME1L1,
SHMT1, HFM1, MAP1S, NKAPD1, HSD17B12, TLX3, TBC1D28, GSX2, KRT5, CNGA4, RNF166, ZNF35, PAXIP1, SRSF9, AQP3, CCDC85C, FZD8, ADGRL2, HESX1, OR6K3, SNX2, PRDX3, CMBL, SP2, MAP2K1,
MARK1, PCDH8, ZNF17, KIF26B, CDC50A, MTIF2, CLIC6, ATP7A, AGR2, GPR18, CAMSAP1, CENPP, GPR45, NFE2L3, ZNF680, PCDHGA1, SAMD4B, CLTRN, ISOC2, SIGLEC6, CPNE3, EIF3K, SCARB2, TMOD3, TSLIG3C,
SEPTIN6, ST3GAL5, SLC24A5, IGSF9B, HOXB6, OAZ2, PPIAL4G, HAT1, DGKZ, GLB1, PCDHGB3
